Phenotype: Hyperplastic colonic polyposis
Species: Homo sapiens
Database: Human Phenotype Ontology gene annotations
Description: Presence of multiple hyperplastic polyps in the colon. Hyperplastic polyps are generally about 5 mm in size and show hyperplastic mucosal proliferation.
Identifier: HP:0012183
Parent terms: is a Large intestinal polyposis

Genes with this phenotype in their diseases (2):
- GREM1 (gremlin 1, DAN family BMP antagonist): Hereditary mixed polyposis syndrome (ORPHA:157794, very frequent)
- BMPR1A (bone morphogenetic protein receptor type 1A): polyposis syndrome, hereditary mixed, 2 (OMIM:610069); Hereditary mixed polyposis syndrome (ORPHA:157794, very frequent)
